Relations of Homo sapiens CLDN4 in curated interaction databases, through Pathway Commons

CLDN4 interacts with ADD3 (BioGRID) [PMID 36237976]; AHNAK (BioGRID) [PMID 36237976]; AKAP12 (BioGRID) [PMID 36237976]; AP1B1 (BioGRID) [PMID 36237976]; AQP6 (IntAct/BioGRID) [PMID 32296183]; ARL13B (IntAct/BioGRID) [PMID 32296183]; ATP1A1 (BioGRID) [PMID 36237976]; ATP2B1 (BioGRID) [PMID 36237976]; BAIAP2 (BioGRID) [PMID 36237976]; CEMIP2 (BioGRID) [PMID 36237976]; CLEC14A (IntAct/BioGRID) [PMID 32296183]; CPD (BioGRID) [PMID 36237976]; CTNND1 (BioGRID) [PMID 36237976]; CXADR (BioGRID) [PMID 36237976]; DCBLD2 (BioGRID) [PMID 36237976]; DLG1 (BioGRID) [PMID 36237976]; DSC2 (BioGRID) [PMID 36237976]; DSG2 (BioGRID) [PMID 36237976]; EGFR (BioGRID) [PMID 36237976]; EHD1 (BioGRID) [PMID 36237976]; EPB41L2 (BioGRID) [PMID 36237976]; EPHA2 (BioGRID/HPRD) [PMID 16236711, 36237976]; EPHB2 (BioGRID) [PMID 36237976]; ERBIN (BioGRID) [PMID 36237976]; ESR2 (BioGRID) [PMID 29509190].
CLDN4 interacts with FAM131B (BioGRID) [PMID 36237976]; FAM209A (IntAct/BioGRID) [PMID 32296183]; FERMT2 (BioGRID) [PMID 36237976]; FFAR2 (IntAct/BioGRID) [PMID 32296183]; GJA8 (IntAct/BioGRID) [PMID 32296183]; GOLGB1 (BioGRID) [PMID 36237976]; GOLM1 (IntAct/BioGRID) [PMID 32296183]; HSD17B13 (IntAct/BioGRID) [PMID 32296183]; ICAM3 (IntAct/BioGRID) [PMID 32296183]; IGF2R (BioGRID) [PMID 36237976]; IGSF3 (BioGRID) [PMID 36237976]; ITGB1 (BioGRID) [PMID 36237976]; ITGB5 (BioGRID) [PMID 36237976]; JUP (BioGRID) [PMID 36237976]; KIRREL1 (BioGRID) [PMID 36237976]; LEMD3 (BioGRID) [PMID 36237976]; LNPEP (BioGRID) [PMID 36237976]; LSR (BioGRID) [PMID 36237976]; MARCKS (BioGRID) [PMID 36237976]; MARK3 (BioGRID) [PMID 36237976]; MCAM (BioGRID) [PMID 36237976]; MFSD14B (IntAct/BioGRID) [PMID 32296183]; NOTCH1 (BioGRID) [PMID 36237976]; NOTCH2 (BioGRID) [PMID 36237976]; OCLN (BioGRID) [PMID 36237976].
CLDN4 interacts with PGRMC2 (BioGRID) [PMID 36237976]; PHACTR4 (BioGRID) [PMID 36237976]; PPFIBP1 (BioGRID) [PMID 36237976]; RAB7A (BioGRID) [PMID 36237976]; SHBG (BIND/BioGRID/HPRD) [PMID 15862967]; SLC1A5 (BioGRID) [PMID 36237976]; SLC20A2 (BioGRID) [PMID 36237976]; SLC39A10 (BioGRID) [PMID 36237976]; SLC3A2 (BioGRID) [PMID 36237976]; SLC4A7 (BioGRID) [PMID 36237976]; SLC7A5 (BioGRID) [PMID 36237976]; SNAP23 (BioGRID) [PMID 36237976]; SPTBN2 (BioGRID) [PMID 36237976]; SYT2 (IntAct/BioGRID) [PMID 32296183]; TACSTD2 (IntAct) [PMID 20651236]; TJP1 (BioGRID/HPRD) [PMID 10601346]; TMEM237 (IntAct/BioGRID) [PMID 32296183]; TMEM52B (IntAct/BioGRID) [PMID 32296183]; TOP3B (BioGRID) [PMID 35748872]; TRIM59 (IntAct/BioGRID) [PMID 32296183]; TRIP11 (BioGRID) [PMID 36237976]; TSPO2 (IntAct/BioGRID) [PMID 32296183]; WNK4 (HPRD) [PMID 15070779]; YES1 (BioGRID) [PMID 36237976]; YKT6 (BioGRID) [PMID 36237976].